microRNA set: positive regulation of phospholipid translocation (GO:0061092)
Species: Mus musculus
Database: miEAA, GO Annotations indirect mature

microRNAs (5):
- mmu-miR-19b-3p
- mmu-miR-26a-5p
- mmu-miR-425-5p
- mmu-miR-7b-5p
- mmu-miR-9-5p
